Organism: Mus musculus (genes given as human orthologs)
Source: Harmonizome dataset MPO Gene-Phenotype Associations
Set type: phenotype
Association: gene-phenotype associations from phenotyping studies of knockout mice
Measurement: association by various assays depending on phenotype

Genes (9):
- FSHR (follicle stimulating hormone receptor)
- DRD2 (dopamine receptor D2)
- ADAMTS1 (ADAM metallopeptidase with thrombospondin type 1 motif 1)
- CAV1 (caveolin 1)
- ESR1 (estrogen receptor 1)
- ACSL4 (acyl-CoA synthetase long chain family member 4)
- HOXA10 (homeobox A10)
- CYP11B2 (cytochrome P450 family 11 subfamily B member 2)
- CHD2 (chromodomain helicase DNA binding protein 2)

Gene list: uterus cysts
presence of fluid-filled structures inside the lumen of the uterus; usually refers to benign growths (Mammalian Phenotype Ontology, MP_0009082)
Link: http://www.informatics.jax.org/searches/Phat.cgi?id=MP:0009082
